Organism: Canis lupus familiaris
Source: Gene Ontology annotations
Aspect: molecular function
Evidence codes: IEA electronic annotation

Genes annotated directly (3):
- ABCB1 (ATP binding cassette subfamily B member 1): enables, IEA
- ABCA1 (ATP binding cassette subfamily A member 1): enables, IEA
- ABCA7 (ATP binding cassette subfamily A member 7): enables, IEA

Further genes annotated to more specific terms (2):
- RFT1 (RFT1 homolog)
- ABCB4 (ATP binding cassette subfamily B member 4)

GO term: floppase activity
Catalysis of the movement of a lipid from the cytosolic to the exoplasmic leaflet of a membrane, using energy from the hydrolysis of ATP.
Identifier: GO:0140328
Synonyms: floppase activity (cytosolic to exoplasmic leaflet)
Parent terms: is a ATPase-coupled intramembrane lipid carrier activity
Child terms with annotated genes: glycolipid floppase activity (1); sphingolipid floppase activity (2); phosphatidylcholine floppase activity (4); phosphatidylserine floppase activity (2); phosphatidylethanolamine floppase activity (1)
